Organism: Homo sapiens
Source: Human Phenotype Ontology gene annotations

Genes with this phenotype in their diseases (3):
- CCM2 (CCM2 scaffold protein): cerebral cavernous malformation 1 (OMIM:116860)
- KRIT1 (KRIT1 ankyrin repeat containing): cerebral cavernous malformation 1 (OMIM:116860)
- PDCD10 (programmed cell death 10): cerebral cavernous malformation 1 (OMIM:116860)

Further genes annotated to more specific terms (1):
- PIK3CA (phosphatidylinositol-4,5-bisphosphate 3-kinase catalytic subunit alpha)

Phenotype: Developmental retinal vascular malformation
A group of development abnormalities of retinal blood vessels.
Identifier: HP:0007797
Synonyms: Retinal vascular malformation
Parent terms: is a Abnormal retinal vascular morphology
Child terms with annotated genes: Retinal cavernous hemangioma (4)
